Phenotype: Reduced protein S activity
Species: Homo sapiens
Database: Human Phenotype Ontology gene annotations
Description: An abnormality of coagulation related to a decreased concentration of vitamin K-dependent protein S. Protein S is a cofactor of protein C.
Identifier: HP:0004855
Parent terms: is a Abnormality of the protein C anticoagulant pathway

Genes with this phenotype in their diseases (10):
- ALG12 (ALG12 alpha-1,6-mannosyltransferase): ALG12-CDG (ORPHA:79324, frequent)
- DPM1 (dolichyl-phosphate mannosyltransferase subunit 1, catalytic): congenital disorder of glycosylation type 1E (OMIM:608799); DPM1-CDG (ORPHA:79322, frequent)
- DPAGT1 (dolichyl-phosphate N-acetylglucosaminephosphotransferase 1): DPAGT1-CDG (ORPHA:86309, occasional)
- GGCX (gamma-glutamyl carboxylase): vitamin K-dependent clotting factors, combined deficiency of, type 1 (OMIM:277450, 4/4); Hereditary combined deficiency of vitamin K-dependent clotting factors (ORPHA:98434, frequent)
- VKORC1 (vitamin K epoxide reductase complex subunit 1): Hereditary combined deficiency of vitamin K-dependent clotting factors (ORPHA:98434, frequent)
- ALG6 (ALG6 alpha-1,3-glucosyltransferase): ALG6-CDG (ORPHA:79320, occasional)
- PROS1 (protein S): thrombophilia due to protein S deficiency, autosomal recessive (OMIM:614514, 1/1); thrombophilia due to protein S deficiency, autosomal dominant (OMIM:612336)
- COG8 (component of oligomeric golgi complex 8): COG8-congenital disorder of glycosylation (OMIM:611182, 1/1)
- MPI (mannose phosphate isomerase): MPI-CDG (ORPHA:79319, frequent)
- B4GALT1 (beta-1,4-galactosyltransferase 1): B4GALT1-CDG (ORPHA:79332, frequent)
